# Placenta disorder

Organism: Homo sapiens
Source: Enrichr library Rare Diseases GeneRIF Gene Lists
Set type: genes associated with a disease
Resource: https://www.ncbi.nlm.nih.gov/gene/about-generif

Genes (116):
- ABCA1 (ATP binding cassette subfamily A member 1)
- MIR210 (microRNA 210)
- MMP2 (matrix metallopeptidase 2)
- IL1B (interleukin 1 beta)
- IL4 (interleukin 4)
- INHA (inhibin subunit alpha)
- EDN1 (endothelin 1)
- TLR9 (toll like receptor 9)
- CRHR1 (corticotropin releasing hormone receptor 1)
- CRH (corticotropin releasing hormone)
- TLR3 (toll like receptor 3)
- CALR (calreticulin)
- IGF2 (insulin like growth factor 2)
- LPA (lipoprotein(a))
- TIMP1 (TIMP metallopeptidase inhibitor 1)
- TNFRSF1B (TNF receptor superfamily member 1B)
- PROK1 (prokineticin 1)
- PTGS2 (prostaglandin-endoperoxide synthase 2)
- FGF2 (fibroblast growth factor 2)
- FLT1 (fms related receptor tyrosine kinase 1)
- CYP1A1 (cytochrome P450 family 1 subfamily A member 1)
- KRT18 (keratin 18)
- NOS2 (nitric oxide synthase 2)
- MBL2 (mannose binding lectin 2)
- GCM1 (GCM transcription factor 1)
- PLAUR (plasminogen activator, urokinase receptor)
- HTR2A (5-hydroxytryptamine receptor 2A)
- F5 (coagulation factor V)
- MTR (5-methyltetrahydrofolate-homocysteine methyltransferase)
- IL10 (interleukin 10)
- IGF1 (insulin like growth factor 1)
- TBXAS1 (thromboxane A synthase 1)
- CDKN1C (cyclin dependent kinase inhibitor 1C)
- REN (renin)
- IL1RN (interleukin 1 receptor antagonist)
- HSPA4 (heat shock protein family A (Hsp70) member 4)
- MMP8 (matrix metallopeptidase 8)
- VWF (von Willebrand factor)
- TGFB3 (transforming growth factor beta 3)
- MMP7 (matrix metallopeptidase 7)
- LEP (leptin)
- MMP12 (matrix metallopeptidase 12)
- IGFBP1 (insulin like growth factor binding protein 1)
- PTX3 (pentraxin 3)
- IL33R (interleukin 33 receptor)
- TGFB1 (transforming growth factor beta 1)
- HLA-G (major histocompatibility complex, class I, G)
- HMGB1 (high mobility group box 1)
- PAPPA (pappalysin 1)
- AGT (angiotensinogen)
- LBP (lipopolysaccharide binding protein)
- ACE (angiotensin I converting enzyme)
- ENG (endoglin)
- TLR2 (toll like receptor 2)
- TIMP2 (TIMP metallopeptidase inhibitor 2)
- RBP4 (retinol binding protein 4)
- HTRA1 (HtrA serine peptidase 1)
- STOX1 (storkhead box 1)
- PROC (protein C, inactivator of coagulation factors Va and VIIIa)
- LGALS1 (galectin 1)
- PAPPA2 (pappalysin 2)
- MTHFR (methylenetetrahydrofolate reductase)
- MMP9 (matrix metallopeptidase 9)
- PTGS1 (prostaglandin-endoperoxide synthase 1)
- H19 (H19 imprinted maternally expressed transcript)
- TREM1 (triggering receptor expressed on myeloid cells 1)
- TLR6 (toll like receptor 6)
- CSF2 (colony stimulating factor 2)
- SERPINE1 (serpin family E member 1)
- CXCL8 (C-X-C motif chemokine ligand 8)
- TLR1 (toll like receptor 1)
- NFKB1 (nuclear factor kappa B subunit 1)
- IL6 (interleukin 6)
- MMP1 (matrix metallopeptidase 1)
- HSPG2 (heparan sulfate proteoglycan 2)
- MTHFD1 (methylenetetrahydrofolate dehydrogenase, cyclohydrolase and formyltetrahydrofolate synthetase 1)
- KDR (kinase insert domain receptor)
- CXCR2 (C-X-C motif chemokine receptor 2)
- HSD11B2 (hydroxysteroid 11-beta dehydrogenase 2)
- CCL2 (C-C motif chemokine ligand 2)
- NOS3 (nitric oxide synthase 3)
- ACVR2A (activin A receptor type 2A)
- HBEGF (heparin binding EGF like growth factor)
- F3 (coagulation factor III, tissue factor)
- VEGFA (vascular endothelial growth factor A)
- LEPR (leptin receptor)
- PPARA (peroxisome proliferator activated receptor alpha)
- IL33 (interleukin 33)
- FGF1 (fibroblast growth factor 1)
- ANXA5 (annexin A5)
- MTRR (5-methyltetrahydrofolate-homocysteine methyltransferase reductase)
- CGB3 (chorionic gonadotropin subunit beta 3)
- PLAU (plasminogen activator, urokinase)
- PLAT (plasminogen activator, tissue type)
- FLT4 (fms related receptor tyrosine kinase 4)
- IL6R (interleukin 6 receptor)
- COL4A2 (collagen type IV alpha 2 chain)
- ANGPT2 (angiopoietin 2)
- INHBA (inhibin subunit beta A)
- CDH1 (cadherin 1)
- HIF1A (hypoxia inducible factor 1 subunit alpha)
- ADIPOQ (adiponectin, C1Q and collagen domain containing)
- PGF (placental growth factor)
- IGF1R (insulin like growth factor 1 receptor)
- CRP (C-reactive protein)
- TNF (tumor necrosis factor)
- FN1 (fibronectin 1)
- COL4A1 (collagen type IV alpha 1 chain)
- F2 (coagulation factor II, thrombin)
- CRHR2 (corticotropin releasing hormone receptor 2)
- PPARG (peroxisome proliferator activated receptor gamma)
- NPPA (natriuretic peptide A)
- TLR4 (toll like receptor 4)
- IL4R (interleukin 4 receptor)
- DLX3 (distal-less homeobox 3)
- ADRB2 (adrenoceptor beta 2)
